BMP2K (BMP2 inducible kinase)
Homo sapiens, KEA3, BioGRID 2021 library

Content: binding partners from BioGRID

Interacting proteins (56):
ABL1, ANLN, AP2M1, AP2S1, APEX1, APOO, CAPZA2, CDK2, CLINT1, CLTB, CLTC, DBN1, EGLN3, EPS15, ESR1, ESR2, FLNA, FN1, GAK, GBA1, GTSE1, HDAC2, INTS4, IQGAP1, KDM5B,
KIF14, LIMA1, LIMS1, MICB, MYH9, MYO18A, MYO19, MYO6, NINL, NR2C2, OXCT1, PDLIM7, PICALM, PLEKHA4, PPP1CB, RALBP1, REPS1, RNF4, RUNDC3A, SEC16A, SLC25A41, SMAP2, STAMBP, STAMBPL1, SYNPO,
TERF1, TERF2, TGOLN2, VIRMA, XPO1, YTHDF2
